# HIST1H3C

Organism: Homo sapiens
Source: miEAA, miRTarBase mature

microRNAs (14):
- hsa-miR-1238-5p
- hsa-miR-1276
- hsa-miR-1305
- hsa-miR-146a-3p
- hsa-miR-335-5p
- hsa-miR-34a-5p
- hsa-miR-4481
- hsa-miR-4745-5p
- hsa-miR-4758-5p
- hsa-miR-4766-5p
- hsa-miR-5693
- hsa-miR-6822-3p
- hsa-miR-760
- hsa-miR-8057
